ZNF460 (zinc finger protein 460)
Homo sapiens, ChEA3 tissue library, all tissues

Content: genes co-expressed with the factor in samples of this tissue

Co-expressed genes (300):
BIRC6, SMG1P1, MTRNR2L8, MTRNR2L1, MTRNR2L12, ZFP62, MGA, HERC1, SMG1P3, MACF1, VPS13C, PLCG2, SMG1, RIF1, RBM15, NOL4, SOCS4, TIGD1, TAS2R30, MTRNR2L6, BLTP1, VPS13D, ATAD2B, RANBP2, HAPSTR1,
ZBED6, CEP350, TUBB8P2, C8orf33, JMJD1C, KLHL11, HTR5BP, DMXL1, SYNE2, NRSN1, RLIM, DST, VPS13B, AP000769.1, RNF169, TRAV10, ZFX, ZNF451, CREB1, RP11-755J8.1, ZBTB37, EXPH5, CEP170, MYCBP2, MDN1,
RO60, WDFY3, USP34, RALGAPA1, KMT2C, MED13, TAOK1, SNX13, RC3H2, CLASP2, RAPGEF6, HELZ, ZNF805, LMF1, REV3L, ROBO1, ALMS1, SACS, ASCC3, MTRNR2L10, FRYL, MBD5, UTRN, H2AC20, DOCK9,
RP11-1070B7.3, CDC42P5, NUP155, BRWD1, LCOR, UBR5, CPLANE1, ZNF207, ZNF264, POMK, ERCC6L2, PTAR1, NHLRC2, NUFIP2, NOTCH2NLA, UBR4, PRR14L, AKAP13, ZNF121, ZNF91, RGPD5, ZNF519, ATR, BLOC1S6, SLCO5A1,
ZNF543, H2BC5, LRBA, H4C5, UBN2, H1-4, THADA, ANKRD36, PCM1, AFF4, PANK3, ATM, B4GALNT2, DENND4C, GPATCH2L, DENND4A, MON2, H2BC18, PRKDC, RPAP2, GAPVD1, PPEF2, APC, NF1, PIK3C2A,
MTRNR2L4, KAT6A, ATP9B, RP11-453N18.1, ERBIN, NSD1, NFAT5, RP11-30B1.1, MORC3, ZNF354B, ZNF621, PHC3, CTDSPL2, ANKRD30BL, SHPRH, ZDBF2, SUGT1, CTA-331F8.1, RIMBP3C, KIAA1328, FBXO21, PLLP, AFG2A, PTBP2, SCAF8,
KLHL28, RP11-529J17.3, CEP192, RAB30, PCNX1, KDM5A, ZDHHC17, ZNF644, ERCC6, ATF7IP, AC008810.1, AL135745.1, SLC4A7, ZNF549, SP3, ASB3, ITPR2, CIROZ, SPG11, H3C2, ALG11, USP24, RNF111, ZNF226, RLF,
MKLN1, ZNF124, SLC5A3, FSIP2, BDP1, SKIC3, SMG1P4, SBNO1, ZNF518A, TASOR2, MDM4, ZNF280D, RP11-124L9.2, CRYBG3, ANKRD17, FER, H2AC8, SPAG9, HDAC9, LNPEP, RAB18, UBA6, DICER1, DDHD1, CBX5,
HECTD1, BMPR2, ZFYVE9, MYO9A, ZNF8-ERVK3-1, PPP6R3, ZNF407, CNOT1, RP11-191H23.1, CHD1, UBE3A, SFT2D2, ZNF224, FRK, UGGT2, ZNF649, FHIP1A, NR2C2, CLN5, ZNF776, WSB1, INTU, H2AC21, MPHOSPH9, TMEM14EP,
FUBP1, H2AC11, CLASP1, SRP54, PARGP1, SECISBP2L, H1-2, TNKS, PDK1, GNL3L, H1-5, SLC35F5, ARHGAP5, HIVEP1, DDX6, ZNF852, FAT4, NIPBL, LRP6, GOLGB1, TANC2, RBM12B, SMAD2, ZNF841, GAN,
H4C14, STAG1, FGD4, ZNF292, NEXMIF, H4C2, H2BC4, RC3H1, ZNF678, ZNF708, PHIP, RANBP17, H1-3, REL, TUBE1, H2AC4, KANSL1L, AL109923.1, RELL1, RP11-458D21.5, SEC24A, AKAP9, BLTP3B, FAT3, DNM1P47,
LPP, DGKH, H2AC7, RELCH, H2BC17, FAM241A, BRAF, BMS1P2, TET1, ZC3H11A, TULP4, H2BC13, MTX3, SF3B1, BCLAF1, TCF12, RP1-34B20.21, AGTPBP1, ELF2, MTRNR2L11, CCSER1, KMT2A, GNAI3, FGF13, LINGO4
